GO term: transcription coregulator activity
Species: Drosophila melanogaster
Database: Gene Ontology annotations
Description: A transcription regulator activity that modulates the transcription of specific gene sets via binding to a DNA-binding transcription factor at a specific genomic locus, either on its own or as part of a complex. Coregulators often act by altering chromatin structure and modifications. For example, one class of transcription coregulators modifies chromatin structure through covalent modification of histones. A second class remodels the conformation of chromatin in an ATP-dependent fashion. A third class modulates interactions of DNA-bound DNA-binding transcription factors with other transcription coregulators.
Identifier: GO:0003712
Synonyms: transcription cofactor activity; transcription coreceptor activity; transcriptional co-regulator
Parent terms: is a transcription regulator activity
Child terms with annotated genes: transcription coactivator activity (92); transcription corepressor activity (60)
Aspect: molecular function
Evidence codes: IBA biological aspect of ancestor; IC inferred by curator; IDA direct assay; IEA electronic annotation; IGI genetic interaction; IMP mutant phenotype; IPI physical interaction; ISS sequence or structural similarity; NAS non-traceable author statement

Genes annotated directly (36):
- akirin (akirin): enables, IGI with twi PMID:22396663; IPI with twi PMID:22396663; IBA
- CG42830 (uncharacterized protein): enables, ISS; IBA
- CtBP (C-terminal Binding Protein): enables, IDA (has input dac) PMID:38528987
- CycC (Cyclin C): enables, IMP PMID:17290221
- Ddx1 (Dead-box-1): enables, ISS
- exd (extradenticle): enables, IDA PMID:7846045
- ix (intersex): enables, IDA PMID:12361959; IBA
- kto (kohtalo): enables, IDA PMID:12835386; IEA
- lilli (lilliputian): enables, IMP PMID:11171404; IBA
- MED1 (Mediator complex subunit 1): enables, IMP PMID:16751183; IEA; IBA; ISS PMID:11090137
- MED10 (Mediator complex subunit 10): enables, IMP PMID:16751183; IEA
- MED11 (Mediator complex subunit 11): contributes to, IC PMID:12021283 | enables, IMP PMID:12021283; IEA
- MED14 (Mediator complex subunit 14): enables, IMP PMID:11259581; IEA; IBA; ISS PMID:11090137
- MED15 (Mediator complex subunit 15): enables, IEA; ISS
- MED16 (Mediator complex subunit 16): enables, IDA PMID:15297616; ISS PMID:11090137
- MED17 (Mediator complex subunit 17): enables, IMP PMID:11259581; IEA; IBA; ISS PMID:11090137
- MED18 (Mediator complex subunit 18): contributes to, IC PMID:12021283 | enables, IMP PMID:11259581; IEA; IBA
- MED19 (Mediator complex subunit 19): enables, IEA; ISS
- MED21 (Mediator complex subunit 21): enables, IMP PMID:12021283; IBA
- MED22 (Mediator complex subunit 22): contributes to, IC PMID:12021283 | enables, IEA
- MED23 (Mediator complex subunit 23): enables, ISS
- MED24 (Mediator complex subunit 24): enables, IMP PMID:12021283; IBA; ISS PMID:11090137
- MED25 (Mediator complex subunit 25): enables, ISS
- MED26 (Mediator complex subunit 26): enables, ISS; IBA; ISS PMID:11090137
- MED27 (Mediator complex subunit 27): contributes to, IC PMID:12021283 | enables, IDA PMID:12021283
- MED28 (Mediator complex subunit 28): contributes to, IC PMID:12021283 | enables, IPI with MED20 PMID:12021283; IPI with MED6 PMID:12021283; IPI with MED17 PMID:12021283
- MED30 (Mediator complex subunit 30): contributes to, IC PMID:12021283 | enables, IDA PMID:12021283
- MED4 (Mediator complex subunit 4): enables, IMP PMID:11259581; IEA; IBA; ISS PMID:11090137
- MED6 (Mediator complex subunit 6): enables, IMP PMID:11259581; IMP PMID:12021283; IEA
- MED7 (Mediator complex subunit 7): enables, IMP PMID:16751183; IEA
- MED8 (Mediator complex subunit 8): enables, IMP PMID:16751183; IEA; IBA
- MED9 (Mediator complex subunit 9): enables, IEA; ISS
- nab (nab): enables, IGI with sqz PMID:17428824; IGI with rn PMID:17428824; IMP PMID:17428824; IPI with sqz PMID:17428824; 3 more
- per (period): enables, NAS PMID:11715043
- skd (skuld): enables, IDA PMID:12835386; IEA; ISS PMID:11090137
- Spt20 (Spt20): enables, IEA; ISS; IBA

Genes annotated directly: enables, IBA (28):
- Atu (Another transcription unit)
- Bap60 (Brahma associated protein 60kD)
- Camta (Calmodulin-binding transcription activator)
- caz (cabeza)
- CG10887 (uncharacterized protein)
- CG13627 (uncharacterized protein)
- CG14441 (uncharacterized protein)
- CG14718 (uncharacterized protein)
- CG17002 (uncharacterized protein)
- CG4049 (uncharacterized protein)
- CG42724 (uncharacterized protein)
- CG5098 (uncharacterized protein)
- CG5708 (uncharacterized protein)
- CG6026 (uncharacterized protein)
- Chi (Chip)
- chm (chameau)
- d4 (d4)
- Daxx (Daxx-like protein)
- enok (enoki mushroom)
- geminin (geminin)
- Kdm3 (Lysine demethylase 3)
- L (Lobe)
- mute (muscle wasted)
- RYBP (Ring and YY1 Binding Protein)
- TfIIA-L (Transcription factor IIA L)
- tou (toutatis)
- wde (windei)
- XNP (XNP)

Genes annotated directly: enables, IEA (8):
srl, pont, MED31, nej, CG32971, rept, MED20, CG15160

Further genes annotated to more specific terms (127):
CG31626, lgs, ebi, Vhl, Utx, Mybbp1A, lncRNA:CR43356, CG6843, pygo, dmpd, trr, gro, Ssb-c31a, Hcf, CG13300, ash2, G9a, CG5446, CG1368, Snr1, insv, Ote, Uxt, E(bx), DMAP1,
Sirt1, CG32603, Nnp-1, Smr, tai, CG7065, yki, MBD-like, LKRSDH, CG34386, Coop, CG13287, Lpt, Sirt6, lncRNA:SMRG, jub, Sap30, Dlip3, HDAC1, NSD, Spt3, Elba1, mbf1, Ssdp, CG17568,
tara, CG1620, Ada3, Ada1-1, Tob, CG11350, e(y)2, crc, Lpin, alien, sbb, Ada2a, twz, Taf6, shn, CG16779, CG11584, H, CG17202, tna, uri, arm, CoRest, mu2, ush,
Gug, Mad, CG3815, mam, Ada2b, CG8569, CG10555, Rbf2, MTA1-like, CG4872, Mrtf, Bgb, CG14073, TP53INP, mia, CG2962, e(y)2b, Elba2, acj6, Spt7, Pits, N, vg, Wbp2, Muc91C,
e(y)3, Crtc, Bin1, nvy, CG6013, sna, emc, Bx, Sgf11, Bro, Ada1-2, Saf6, CG10631, CG11585, lncRNA:CR33942, Zmynd8, CG4546, mnb, Art1, Bfc, edl, Sin3A, CG34205, CG13293, Taf9,
CG32564, eya
